# enalapril pharmacodynamics pathway

Organism: Homo sapiens
Source: Rat Genome Database Pathway Ontology annotations
Evidence codes: EXP inferred from experiment

The pathway of enalapril-target interaction and of the biochemical or physiological responses to drug. The drug is an ACE inhibitor used for the treatment of hypertension and also for other cardiovascular and kidney diseases. Genetic variations can cause differences in the response of the organism to the drug.

Genes annotated directly: EXP from SMPDB (4):
ACE, AGT, REN, AGTR1

Identifier: PW:0001709
Parent terms: is a ACE inhibitor pharmacodynamics pathway; is a enalapril drug pathway
